Organism: Homo sapiens
Source: Probes & Drugs

Targets (57):
- DCLK3 (doublecortin like kinase 3): biochemical pActivity 6.21
- CDK18 (cyclin dependent kinase 18): biochemical pActivity 7.7
- CDK1 (cyclin dependent kinase 1): inhibitor; biochemical pActivity 8.7; drug target
- TAOK3 (TAO kinase 3): biochemical pActivity 6.68
- CASK (calcium/calmodulin dependent serine protein kinase): biochemical pActivity 7.18
- TTK (TTK protein kinase): biochemical pActivity 5.21
- PI4KB (phosphatidylinositol 4-kinase beta): biochemical pActivity 5.8
- CDK13 (cyclin dependent kinase 13): biochemical pActivity 6.96
- CDK4 (cyclin dependent kinase 4): inhibitor; biochemical pActivity 9.0
- CAMK2A (calcium/calmodulin dependent protein kinase II alpha): biochemical pActivity 5.7
- CDK5 (cyclin dependent kinase 5): biochemical pActivity 8.13
- PKN2 (protein kinase N2): biochemical pActivity 5.14
- GSK3A (glycogen synthase kinase 3 alpha): biochemical pActivity 6.55
- DYRK1A (dual specificity tyrosine phosphorylation regulated kinase 1A): biochemical pActivity 7.64
- CAMK2B (calcium/calmodulin dependent protein kinase II beta): biochemical pActivity 6.05
- ROCK1 (Rho associated coiled-coil containing protein kinase 1): biochemical pActivity 5.68
- CDK15 (cyclin dependent kinase 15): biochemical pActivity 8.14
- CILK1 (ciliogenesis associated kinase 1): biochemical pActivity 8.66
- MAP4K2 (mitogen-activated protein kinase kinase kinase kinase 2): biochemical pActivity 5.54
- MAPK15 (mitogen-activated protein kinase 15): biochemical pActivity 7.46
- CDK17 (cyclin dependent kinase 17): biochemical pActivity 9.07
- CDKL5 (cyclin dependent kinase like 5): biochemical pActivity 5.4
- CDK11A (cyclin dependent kinase 11A): biochemical pActivity 5.54
- GSK3B (glycogen synthase kinase 3 beta): biochemical pActivity 6.58
- SLK (STE20 like kinase): biochemical pActivity 6.91
- CDK12 (cyclin dependent kinase 12): biochemical pActivity 5.92
- CLK1 (CDC like kinase 1): biochemical pActivity 7.18
- CDK9 (cyclin dependent kinase 9): biochemical pActivity 7.71
- CLK2 (CDC like kinase 2): biochemical pActivity 7.1
- CCND1 (cyclin D1): biochemical pActivity 9.0
- TNNI3K (TNNI3 interacting kinase): biochemical pActivity 5.42
- STK10 (serine/threonine kinase 10): biochemical pActivity 6.15
- ABL1 (ABL proto-oncogene 1, non-receptor tyrosine kinase): biochemical pActivity 5.55
- CAMK2G (calcium/calmodulin dependent protein kinase II gamma): biochemical pActivity 5.72
- RPS6KA2 (ribosomal protein S6 kinase A2): biochemical pActivity 6.41
- EGFR (epidermal growth factor receptor): biochemical pActivity 5.18
- ROCK2 (Rho associated coiled-coil containing protein kinase 2): biochemical pActivity 6.14
- CLK4 (CDC like kinase 4): biochemical pActivity 6.51
- TAOK2 (TAO kinase 2): biochemical pActivity 6.12
- DSTYK (dual serine/threonine and tyrosine protein kinase): biochemical pActivity 6.11
- CDK16 (cyclin dependent kinase 16): biochemical pActivity 9.27
- CDK3 (cyclin dependent kinase 3): biochemical pActivity 8.8
- MAP3K1 (mitogen-activated protein kinase kinase kinase 1): biochemical pActivity 5.46
- MAPK7 (mitogen-activated protein kinase 7): biochemical pActivity 6.96
- CAMK2D (calcium/calmodulin dependent protein kinase II delta): biochemical pActivity 5.85
- CDK14 (cyclin dependent kinase 14): biochemical pActivity 7.96
- CDK2 (cyclin dependent kinase 2): inhibitor; biochemical pActivity 8.9
- DYRK1B (dual specificity tyrosine phosphorylation regulated kinase 1B): biochemical pActivity 6.6
- DMPK (DM1 protein kinase): biochemical pActivity 6.21
- CDK6 (cyclin dependent kinase 6): biochemical pActivity 8.4
- TAOK1 (TAO kinase 1): biochemical pActivity 6.22
- CLK3 (CDC like kinase 3): biochemical pActivity 7.89
- CDK11B (cyclin dependent kinase 11B): biochemical pActivity 5.64
- CAMKK2 (calcium/calmodulin dependent protein kinase kinase 2): biochemical pActivity 5.85
- CDK7 (cyclin dependent kinase 7): inhibitor; biochemical pActivity 6.77
- CRK2: biochemical pActivity 6.22
- MAK (male germ cell associated kinase): biochemical pActivity 7.96

Compound: RO-4584820
